Transcription factor: Antp (Antennapedia)
Organism: Drosophila melanogaster
Source: TFLink, small- and large-scale evidence

Targets (100):
- ey (eyeless)
- eIF6 (eukaryotic translation initiation factor 6)
- CenG1A (Centaurin gamma 1A)
- trio-RE
- CG6511 (uncharacterized protein)
- E(spl)mbeta-HLH (Enhancer of split mbeta, helix-loop-helix)
- lbe (ladybird early)
- dpa (disc proliferation abnormal)
- Cadps (Calcium-dependent secretion activator)
- CycB (Cyclin B)
- CG11076 (uncharacterized protein)
- Kdm3 (Lysine demethylase 3)
- Pdrg1 (Pdrg1 prefoldin-like subunit)
- CG1142 (uncharacterized protein)
- Paip2 (polyA-binding protein interacting protein 2)
- nej (nejire)
- Adar (Adenosine deaminase acting on RNA)
- unc-13-RB
- Dll (Distal-less)
- sea (scheggia)
- didum-RC
- CIA30 (Complex I intermediate-associated protein, 30 kDa)
- Rcd4 (Reduction in Cnn dots 4)
- CG13392 (uncharacterized protein)
- prage (prage)
- Crk (Crk oncogene)
- UQCR-11 (Ubiquinol-cytochrome c reductase 11 kDa subunit)
- mRpS23 (mitochondrial ribosomal protein S23)
- RpS3A (Ribosomal protein S3A)
- CG32767 (uncharacterized protein)
- nudC (nudC)
- Atpalpha (Na pump alpha subunit)
- CG14990-RA
- Dgp-1 (Dgp-1)
- Antp (Antennapedia)
- HERC2 (HECT and RLD domain containing protein 2)
- Arl4 (ADP ribosylation factor-like 4)
- Polr2F (RNA polymerase II, I and III subunit F)
- Pal1 (Peptidyl-alpha-hydroxyglycine-alpha-amidating lyase 1)
- zf30C (zinc finger protein 30C)
- unc-13 (unc-13)
- Hr96 (Hormone receptor-like in 96)
- CG14990 (uncharacterized protein)
- cnc (cap-n-collar)
- ATPsynbeta (ATP synthase, beta subunit)
- unc-13-RC
- Syx16 (Syntaxin 16)
- Dyrk3 (Dual-specificity tyrosine phosphorylation-regulated kinase 3)
- CG8036 (uncharacterized protein)
- Mer (Merlin)
- mRpL47 (mitochondrial ribosomal protein L47)
- Asator (asator)
- didum (dilute class unconventional myosin)
- anne (anne boleyn)
- CG7460 (uncharacterized protein)
- Ssl1 (Suppressor of stem-loop mutation)
- trio-RA
- CG32022 (uncharacterized protein)
- trio (trio)
- myo (myoglianin)
- CG11983 (uncharacterized protein)
- CG3009 (uncharacterized protein)
- AOX3 (Aldehyde oxidase 3)
- PpV (Protein phosphatase V)
- Rab27 (Rab27)
- CG16751
- CG32767-RB
- CG41623-RA
- CG10555 (uncharacterized protein)
- ap (apterous)
- stl (stall)
- mRpS10 (mitochondrial ribosomal protein S10)
- drn (doctor no)
- GstT1 (Glutathione S transferase T1)
- RNASEK (Ribonuclease kappa)
- CG8176 (uncharacterized protein)
- Art3 (Arginine methyltransferase 3)
- pan (pangolin)
- CG8079 (uncharacterized protein)
- CG5131 (uncharacterized protein)
- CG13893 (uncharacterized protein)
- CG1607 (uncharacterized protein)
- tsh (teashirt)
- Chro (Chromator)
- Keap1 (Keap1)
- ci (cubitus interruptus)
- CaMKII (Calcium/calmodulin-dependent protein kinase II)
- sna (snail)
- tej (tejas)
- EMC6 (ER membrane protein complex subunit 6)
- mei-38 (meiotic 38)
- mRpL41 (mitochondrial ribosomal protein L41)
- CG1275 (uncharacterized protein)
- Atf3 (Activating transcription factor 3)
- GCS2beta (Glucosidase 2 beta subunit)
- pnt (pointed)
- CG31123
- Dsp1 (Dorsal switch protein 1)
- ss (spineless)
- Elp5 (Elongator complex protein 5)
